Organism: Homo sapiens
Source: miEAA, GO Annotations indirect mature

microRNAs (26):
- hsa-miR-5089-5p
- hsa-miR-6889-3p
- hsa-miR-4677-3p
- hsa-miR-6807-5p
- hsa-miR-100-3p
- hsa-miR-410-3p
- hsa-miR-4795-5p
- hsa-miR-221-3p
- hsa-miR-16-5p
- hsa-miR-573
- hsa-miR-670-5p
- hsa-let-7b-5p
- hsa-miR-149-5p
- hsa-miR-505-3p
- hsa-miR-421
- hsa-miR-3616-5p
- hsa-miR-31-5p
- hsa-miR-550b-2-5p
- hsa-miR-378a-3p
- hsa-miR-192-5p
- hsa-miR-215-5p
- hsa-miR-339-5p
- hsa-miR-144-5p
- hsa-miR-124-3p
- hsa-miR-26b-5p
- hsa-miR-24-3p

microRNA set: pre-snoRNP complex (GO:0070761)
